microRNA set: angiotensin receptor binding
Species: Homo sapiens
Database: miEAA, miRPathDB GO Molecular function mature

microRNAs (1):
hsa-miR-491-5p
